Organism: Homo sapiens
Source: miEAA, NPInter mature

microRNAs (1):
hsa-miR-16-1-3p

microRNA set: SOCS5
